GO term: tRNA splicing, via endonucleolytic cleavage and ligation
Species: Gallus gallus
Database: Gene Ontology annotations
Description: Splicing of tRNA substrates via recognition of the folded RNA structure that brings the 5' and 3' splice sites into proximity and cleavage of the RNA at both the 3' and 5' splice sites by an endonucleolytic mechanism, followed by ligation of the exons.
Identifier: GO:0006388
Parent terms: is a RNA splicing, via endonucleolytic cleavage and ligation; is a tRNA processing
Child terms with annotated genes: tRNA-type intron splice site recognition and cleavage (4); tRNA exon ligation (3)
Aspect: biological process
Evidence codes: IBA biological aspect of ancestor; IEA electronic annotation; ISS sequence or structural similarity

Genes annotated directly (11):
- C2orf49 (C2orf49 homolog): involved in, IBA; IEA
- CLP1 (cleavage and polyadenylation factor I subunit 1): involved in, ISS; IBA; IEA
- DDX1 (DEAD-box helicase 1): involved in, IEA; ISS
- RCJMB04_12m8: involved in, IBA
- RTCB (RNA 2',3'-cyclic phosphate and 5'-OH ligase): involved in, IEA; IBA
- RTRAF (RNA transcription, translation and transport factor): involved in, IBA; IEA
- TRPT1 (tRNA phosphotransferase 1): involved in, IBA
- TSEN15 (tRNA splicing endonuclease subunit 15): involved in, IEA
- TSEN2 (tRNA splicing endonuclease subunit 2): involved in, IEA
- TSEN54 (tRNA splicing endonuclease subunit 54): involved in, IEA
- ZBTB8OS (zinc finger and BTB domain containing 8 opposite strand): involved in, IBA; IEA

Further genes annotated to more specific terms (1):
- PYROXD1 (pyridine nucleotide-disulphide oxidoreductase domain 1)
